# mmu-miR-324-5p

Organism: Mus musculus
Source: DIANA-TarBase v9

Targets supported by HITS-CLIP (132):
Abl2, Adgre1, Ahnak, AI467606, Ankrd11, Ankrd52, Anxa2, Ap1g1, Ap3d1, Arhgap27, Arhgap5, Arhgef7, Arid1a, Arid1b, Atad1, Atf7ip, Birc6, Bptf, Btaf1, Cadm1, Cd14, Cd93, Cdk17, Cmtr1, Cnot8,
Col18a1, Cop1, Ctbp2, Ddx6, Dgkd, Diaph1, Diaph2, Dnajc14, Dpp7, Dpp8, Edem1, Eif5b, Ell, Elmo1, Ep400, Etnk1, Fam120a, Fermt3, Flna, Foxn2, Frrs1, G6pdx, Gan, Glg1, Gnb1,
Gpr21, Hnrnph1, Hnrnpul1, Huwe1, Icmt, Igf1, Ipo7, Itm2b, Itpr3, Jmjd1c, Klf6, Lamp1, Lrp1, Marf1, Mef2d, Mettl14, Mpeg1, Mrps2, Mto1, Myo5a, Mysm1, Nav1, Ncoa6, Nemf, Nf1,
Nfat5, Noazfp, Npepps, Nploc4, Osbpl9, Pak1, Parvb, Pigm, Pik3r1, Pla2g4a, Pptc7, Pum2, Raf1, Rassf2, Rlf, Rmnd5a, Rmnd5b, Rsbn1, Sdcbp, Sec61a1, Senp3, Sf1, Sfpq, Sh3gl1, Siglec1,
Slc26a2, Slc43a2, Slfn5, Smc3, Smg1, Snx18, Spred1, Sptan1, Ssh2, St8sia4, Stab1, Stxbp5, Syncrip, Tet3, Tmem123, Tnrc6a, Tnrc6b, Tpra1, Tpx2, Trim25, Ube4a, Ugcg, Uggt1, Usp4, Virma,
Vsir, Vwa5a, Wdfy4, Wdr48, Zfp422, Zfp655, Zfyve1

Targets supported by qCLASH (8):
Atl2, Atp5f1b, Chpf2, Lgals1, mt-Nd2, Nsun5, Pgam1, Ppil4
